microRNA set: embryonic placenta development
Species: Mus musculus
Database: miEAA, miRPathDB GO Biological process mature

microRNAs (15):
- mmu-miR-125b-2-3p
- mmu-miR-135a-5p
- mmu-miR-135b-5p
- mmu-miR-148a-3p
- mmu-miR-148b-3p
- mmu-miR-152-3p
- mmu-miR-1960
- mmu-miR-201-5p
- mmu-miR-23a-3p
- mmu-miR-23b-3p
- mmu-miR-466n-3p
- mmu-miR-511-5p
- mmu-miR-532-5p
- mmu-miR-582-5p
- mmu-miR-669m-3p
